Organism: Sus scrofa
Source: Gene Ontology annotations
Aspect: biological process
Evidence codes: IBA biological aspect of ancestor; IEA electronic annotation

Genes annotated directly (3):
- SLC35C1 (solute carrier family 35 member C1): involved in, IEA
- FCSK (fucose kinase): involved in, IEA
- FPGT (fucose-1-phosphate guanylyltransferase): involved in, IBA; IEA

GO term: GDP-L-fucose salvage
The formation of GDP-L-fucose from L-fucose, without de novo synthesis. L-fucose is phosphorylated by fucokinase and then converted by fucose-1-phosphate guanylyltransferase (EC:2.7.7.30).
Identifier: GO:0042352
Synonyms: GDP-L-fucose biosynthesis, salvage pathway; GDP-L-fucose biosynthetic process, salvage pathway
Parent terms: is a GDP-L-fucose biosynthetic process; is a metabolic compound salvage
